Transcription factor: CTBP2 (C-terminal binding protein 2)
Species: Homo sapiens
Database: TransmiR v3, literature

Repressed microRNAs (1):
- hsa-mir-199a-1: A549, ChIP; PMID 31754335
